# much

Organism: Homo sapiens
Source: Harmonizome dataset GeneRIF Biological Term Annotations
Set type: biological term
Association: gene-biological term associations from literature-supported statements describing functions of genes
Measurement: association by literature curation

Genes (355):
AARS2, ABCA1, ABCB1, ABCG2, ACE, ACP1, ADAM12, ADH1B, ADM, ADORA2A, AICDA, AKT2, ALB, ALDH2, ALOX12, ANTXR1, APCS, APOA5, APOBEC3A, APOE, APP, AQP1, ARHGAP35, ARHGDIA, ASAH1,
ATF2, ATXN3, AURKA, BAK1, BCL2L1, BDNF, BIRC5, BMP2, BRAF, BRCA1, BRCA2, C9orf72, CACNA1A, CALCA, CBS, CCL3, CCL7, CCM2, CCR5, CD14, CD1E, CD81, CD82, CD9, CDKN2A,
CDX2, CEACAM5, CENPH, CES1, CFH, CFTR, CGA, CHCHD10, CHFR, CHKA, CHKB, CHRNA3, CHRNA4, CHRNA5, CHRNB4, COL10A1, CPT2, CRLF2, CRP, CRYAB, CTCFL, CTNNB1, CXCL12, CXCR4, CYP19A1,
CYP1A1, CYP1A2, CYP2A13, CYP2A6, CYP2C19, CYP2C8, CYP2C9, CYP2D6, CYP3A4, DAZ1, DCDC1, DCK, DEFB1, DHX36, DHX9, DICER1, DMBT1, DNAJB11, DNMT1, DNMT3A, DNMT3B, DOK1, DPAGT1, DRD2, DRD4,
DUX4, E2F1, EDN1, EFEMP2, EFTUD2, EGFR, ELF2, ELN, EPO, ERBB4, ESR1, ESR2, ETFA, F10, F3, FAS, FASLG, FBLN5, FBN1, FBN2, FCGR3B, FGFR1, FKBP1A, FLG, FLT1,
FMR1, FN1, FNTB, FOXO1, FOXP1, GCDH, GCG, GCK, GDF6, GDF7, GDNF, GEMIN2, GHRL, GIPR, GJA3, GJA4, GJA8, GJB2, GLTP, GNAS, GRIK2, HFE, HIF1A, HIF1AN, HLA-DQB1,
HLA-DRB1, HLA-E, HLA-G, HMGB2, HNF1A, HNF1B, HNF4A, HOXA9, HOXB2, HPRT1, HPSE, HSD3B1, HSF1, HSPA5, HSPB1, HTR2C, HTRA1, IAPP, IFNG, IFNGR2, IGF1, IGF2, IGFBP3, IL12A, IL12B,
IL13, IL15RA, IL1A, IL1B, IL36RN, IL6, IL7R, IRF1, ITGB3, ITPR1, JAK3, KCNH2, KCNJ5, KCNQ2, KCNQ3, KIF11, KIT, KLK2, KLK3, KLRD1, KMT2A, KRAS, KRT17, KRT19, LAMA3,
LAMB3, LAMC2, LEP, LGALS3, LGALS3BP, LGALS9, LIMS1, LOXL1, LPL, LTO1, MADCAM1, MAPT, MBL2, MC2R, MC4R, MCL1, MECP2, MEFV, MGP, MIR200C, MLH1, MMP7, MMP9, MPZ, MRAP2,
MSH2, MSRA, MSX2, MT-ND3, MT-TK, MT1F, MTHFR, MUC1, MUC5B, MYB, MYC, MYCN, MYH9, MYOC, NECTIN1, NEIL1, NEWENTRY, NF1, NFE2L2, NGF, NHERF1, NMNAT1, NMNAT2, NOS2, NOS3,
NPC2, NR2C2, NRG1, NTHL1, NTRK2, OCRL, OGG1, PDCD1, PDGFB, PGF, PHGDH, PILRA, PLA2R1, PLK1, POLH, POLI, POLK, POLN, PON1, POU5F1, PPARA, PPARG, PRDX1, PRDX2, PRDX4,
PRF1, PROK1, PTCH1, PTK2, RAD51, RAG1, RAG2, RARB, RASA1, RBFOX3, RBP1, RHOA, RHOB, RUNX2, S100A7, S100B, SCGB3A2, SDC1, SELP, SERPINA1, SERPINB5, SERPINE1, SERPINE2, SFN, SHBG,
SLC29A4, SLC2A1, SLC2A3, SLC46A1, SLC4A1, SLC6A4, SMAD1, SMAD2, SMAD4, SMC3, SMCP, SMN1, SNCG, SOCS3, SOD2, SPHK2, ST14, STARD10, STAT5B, TCF3, TCF7L2, TGFB1, TLN1, TMA7, TNF,
TNFRSF10B, TNFRSF25, TNFSF4, TP53, TP63, TP73, TPSAB1, TRD, TRIM5, TRPM8, TRPV1, TUBA1B, UBTF, UGT1A1, UGT1A6, UGT1A8, UGT1A9, UGT8, UPF3A, USP17L2, USP36, VCAM1, VCL, VKORC1, VTCN1,
VWF, XPA, XRCC5, ZBTB7A, ZNF804A
